Synthesis of bile acids and bile salts via 27-hydroxycholesterol
Rattus norvegicus, Reactome, Enrichment Map gene sets

Identifier: 10184915
Note: members projected from human orthologs

Genes (12):
- Ncoa2 (nuclear receptor coactivator 2)
- Akr1c2 (aldo-keto reductase family 1, member C2)
- Hsd3b7 (hydroxy-delta-5-steroid dehydrogenase, 3 beta- and steroid delta-isomerase 7)
- Cyp8b1 (cytochrome P450 family 8 subfamily B member 1)
- Cyp27a1 (cytochrome P450, family 27, subfamily a, polypeptide 1)
- Cyp7b1 (cytochrome P450 family 7 subfamily B member 1)
- Akr1d1 (aldo-keto reductase family 1, member D1)
- Nr1h4 (nuclear receptor subfamily 1, group H, member 4)
- Ncoa1 (nuclear receptor coactivator 1)
- Akr1c1 (aldo-keto reductase family 1, member C1)
- Cyp7a1 (cytochrome P450 family 7 subfamily A member 1)
- Rxra (retinoid X receptor alpha)
